Organism: Homo sapiens
Source: miEAA, miRTarBase mature

microRNAs (98):
- hsa-miR-1-3p
- hsa-miR-1-5p
- hsa-miR-103a-3p
- hsa-miR-106a-5p
- hsa-miR-106b-5p
- hsa-miR-107
- hsa-miR-1184
- hsa-miR-1197
- hsa-miR-125a-3p
- hsa-miR-1265
- hsa-miR-1285-3p
- hsa-miR-1294
- hsa-miR-1321
- hsa-miR-133a-3p
- hsa-miR-149-3p
- hsa-miR-17-5p
- hsa-miR-185-5p
- hsa-miR-1910-3p
- hsa-miR-1914-3p
- hsa-miR-193b-3p
- hsa-miR-203a-3p
- hsa-miR-20a-5p
- hsa-miR-20b-5p
- hsa-miR-218-5p
- hsa-miR-23b-3p
- hsa-miR-2861
- hsa-miR-29b-3p
- hsa-miR-3117-3p
- hsa-miR-3136-3p
- hsa-miR-3153
- hsa-miR-3175
- hsa-miR-3184-5p
- hsa-miR-3187-5p
- hsa-miR-3605-5p
- hsa-miR-3665
- hsa-miR-3714
- hsa-miR-3925-5p
- hsa-miR-423-5p
- hsa-miR-4306
- hsa-miR-4316
- hsa-miR-4510
- hsa-miR-4512
- hsa-miR-451b
- hsa-miR-4644
- hsa-miR-4666b
- hsa-miR-4688
- hsa-miR-4710
- hsa-miR-4722-5p
- hsa-miR-4728-5p
- hsa-miR-4736
- hsa-miR-4739
- hsa-miR-4756-5p
- hsa-miR-4764-5p
- hsa-miR-4773
- hsa-miR-486-3p
- hsa-miR-5008-5p
- hsa-miR-505-5p
- hsa-miR-5189-5p
- hsa-miR-5194
- hsa-miR-519a-3p
- hsa-miR-519b-3p
- hsa-miR-519c-3p
- hsa-miR-519d-3p
- hsa-miR-526b-3p
- hsa-miR-548an
- hsa-miR-548az-5p
- hsa-miR-548t-5p
- hsa-miR-6077
- hsa-miR-6089
- hsa-miR-612
- hsa-miR-6127
- hsa-miR-6129
- hsa-miR-6130
- hsa-miR-6133
- hsa-miR-625-5p
- hsa-miR-6511a-5p
- hsa-miR-6721-5p
- hsa-miR-6731-5p
- hsa-miR-6733-5p
- hsa-miR-6734-5p
- hsa-miR-6738-5p
- hsa-miR-6739-5p
- hsa-miR-6743-5p
- hsa-miR-6768-3p
- hsa-miR-6774-5p
- hsa-miR-6785-5p
- hsa-miR-6795-5p
- hsa-miR-6818-5p
- hsa-miR-6860
- hsa-miR-6873-5p
- hsa-miR-6883-5p
- hsa-miR-6887-5p
- hsa-miR-6894-5p
- hsa-miR-7155-3p
- hsa-miR-8085
- hsa-miR-92a-3p
- hsa-miR-93-5p
- hsa-miR-936

microRNA set: LASP1
